GO term: sperm flagellum assembly
Species: Macaca mulatta
Database: Gene Ontology annotations
Description: The assembly and organization of the sperm flagellum, the microtubule-based axoneme and associated structures that are part of a sperm flagellum (or cilium).
Identifier: GO:0120316
Parent terms: is a developmental process involved in reproduction; is a motile cilium assembly; part of spermatid development; part of flagellated sperm motility
Child terms with annotated genes: sperm axoneme assembly (26); sperm mitochondrial sheath assembly (6)
Aspect: biological process
Evidence codes: IBA biological aspect of ancestor; IEA electronic annotation

Genes annotated directly (4):
- CFAP61 (cilia and flagella associated protein 61): involved in, IBA
- DNAH3 (dynein axonemal heavy chain 3): involved in, IBA
- DNAH7 (dynein axonemal heavy chain 7): involved in, IBA
- DNHD1 (dynein heavy chain domain 1): involved in, IBA; IEA

Genes annotated directly: involved in, IEA (10):
CFAP58, LRRC46, CCDC181, YIF1B, CFAP54, RSPH6A, DZIP1, DNALI1, PFN4, CCDC146

Further genes annotated to more specific terms (26):
- CFAP97D1 (CFAP97 domain containing 1)
- SPEF2 (sperm flagellar 2)
- MEIG1 (meiosis/spermiogenesis associated 1)
- ZMYND12 (zinc finger MYND-type containing 12)
- DNAH1 (dynein axonemal heavy chain 1)
- CFAP20 (cilia and flagella associated protein 20)
- ARMC2 (armadillo repeat containing 2)
- GK2 (glycerol kinase 2)
- TPGS1 (tubulin polyglutamylase complex subunit 1)
- TTLL5 (tubulin tyrosine ligase like 5)
- CFAP65 (cilia and flagella associated protein 65)
- CEP131 (centrosomal protein 131)
- BBOF1 (basal body orientation factor 1)
- TTC12 (tetratricopeptide repeat domain 12)
- ARMC12 (armadillo repeat containing 12)
- DRC9 (dynein regulatory complex subunit 9)
- CFAP157 (cilia and flagella associated protein 157)
- TTLL1 (TTL family tubulin polyglutamylase complex subunit L1)
- MNS1 (meiosis specific nuclear structural 1)
- CFAP43 (cilia and flagella associated protein 43)
- CFAP44 (cilia and flagella associated protein 44)
- CFAP47 (cilia and flagella associated protein 47)
- DRC7 (dynein regulatory complex subunit 7)
- VDAC3 (voltage dependent anion channel 3)
- TBC1D21 (TBC1 domain family member 21)
- CFAP206 (cilia and flagella associated protein 206)
